Gene set: MEF2A-21415370-HL-1-MOUSE
Species: Mus musculus (genes given as human orthologs)
Database: Harmonizome dataset ChEA Transcription Factor Binding Site Profiles
Study: PMID:21415370
Set type: transcription factor binding site profile
Association: gene-transcription factor binding site profile associations from low-throughput or high-throughput transcription factor functional studies
Measurement: association by data aggregation

Genes (864):
ABCA3, ABCB8, ABLIM2, ACTR1A, ACTR3, ADAM19, ADAM9, ADAMTS1, ADAMTS5, ADD3, ADI1, ADK, ADM, ADORA3, AFAP1, AGO2, AHSA1, AKAP6, AKR1B1, AKR1D1, ALOXE3, ANAPC5, ANGPTL6, ANK3, ANKRD1,
ANKRD10, ANKRD11, ANKRD13A, ANKRD23, ANKRD40, ANO7, ANXA10, ANXA11, AOPEP, AP1S3, AP3M2, APLP2, APOB, APOBEC3B, APP, ARHGAP10, ARHGAP5, ARHGEF1, ARHGEF7, ARID1A, ARID1B, ARL4A, ARL6IP5, ARL8A, ARMC8,
ARPC4, ASAP1, ASB6, ASB8, ASPM, ASPRV1, ATAD2, ATAD2B, ATF6, ATG7, ATP10A, ATP1A1, ATP2A2, ATP2C2, ATXN2, ATXN2L, ATXN7L1, AURKB, AUTS2, AVL9, B3GNT1, B4GALT3, B4GALT7, B9D2, BAALC,
BAMBI, BANP, BARHL1, BARX2, BCAP29, BCKDK, BCL6, BLTP3A, BMPR2, BMS1, BORCS6, BPTF, BTBD10, BTG2, C16orf46, C16orf90, C16orf95, C17orf75, C1QL4, C3orf38, C8orf76, CA5A, CACNA2D1, CACNA2D3, CACNB2,
CAD, CAGE1, CALD1, CALM1, CALM3, CAMK2G, CAPN1, CAPN9, CASKIN1, CAV1, CBFA2T3, CBLB, CBLL1, CCDC110, CCDC59, CCDC88A, CCL20, CCNG2, CCNT2, CCSAP, CCT8L2, CD47, CDH13, CDH16, CDH2,
CDH20, CDIPT, CDK10, CDK7, CDKL2, CDPF1, CDT1, CELF3, CEMIP2, CENPU, CEP135, CHCHD2, CHD2, CHD8, CHIT1, CHPF2, CIBAR2, CIPC, CLASP1, CLDN12, CLDN23, CLIC1, CLIC5, CLIP1, CLMB,
CMTM3, CNN3, CNOT10, COG2, COL12A1, COL28A1, COL4A1, COL4A3, COL4A4, COMTD1, COQ8B, COQ9, CORIN, COTL1, COX4I1, CPD, CPNE7, CPPED1, CREB3L2, CRISPLD2, CSRP3, CSTF2T, CTNNA3, CYB561A3, CYB5B,
DAAM1, DAPP1, DBI, DCAF8, DCP1A, DCP1B, DCUN1D1, DDR2, DDX1, DDX18, DDX39B, DDX6, DENND5A, DENND5B, DGKD, DHRS3, DHX35, DIRAS1, DISC1, DLGAP4, DMAP1, DNAJB4, DNAJC1, DNAJC25, DNAJC4,
DNMT3A, DNTTIP2, DOT1L, DPAGT1, DPEP1, DPY19L4, DRD3, DRG2, DST, DUS1L, DUSP13B, DUSP29, DYM, DYNC1H1, DYRK1A, DYSF, ECD, EDEM1, EEF1D, EEF2K, EEPD1, EFR3B, EGLN1, EHBP1L1, EIF1AD,
EIF3G, EIF4A2, ELF1, ELK3, ELOB, EN1, EPB41L5, ERBB4, ERCC1, ERGIC1, ETFBKMT, ETV1, EXOC6, EXOSC4, EXOSC6, EZH2, FAM133B, FAM174A, FAM3C, FAM53A, FAM76B, FAM89A, FANCA, FBXL17, FBXL19,
FBXL8, FBXL9P, FBXO31, FBXO36, FGF20, FHL2, FIS1, FLVCR2, FOS, FOXL1, FOXP1, FRMD6, FSD2, FXN, FYRD1, G2E3, G3BP2, GABARAP, GADD45B, GALNS, GALNT2, GBE1, GBF1, GGN, GHR,
GIN1, GINS2, GLIS2, GLS, GLUD1, GOLGA4, GOT2, GPR108, GPR22, GRAP, GRHL1, GRIA1, GRK4, GRM2, GSE1, GTF2H4, GTF2IRD1, GTPBP10, GTPBP2, GUCY1A1, GUCY2EP, H4C8, HADHA, HBP1, HDAC5,
HDLBP, HEMK2, HERPUD2, HES1, HES7, HIPK3, HIRA, HIRIP3, HIVEP1, HK2, HLTF, HMCN1, HNRNPL, HOMER2, HOPX, HRH4, HS6ST1, HSBP1, HSD11B2, HSD17B7, HSP90AB1, HSPB6, IDH2, IER2, IER5,
IFIT2, IFT43, IFT56, IFT70A, IGF2BP2, IL12B, IL17RC, IMMT, ING1, INHBB, INO80E, INSIG2, IRF8, IRGM, IRS1, ITGB1, ITPR1, ITSN2, JADE1, JAKMIP3, JAM3, JOSD2, JPH3, KALRN, KANSL3,
KAT6B, KATNAL1, KATNIP, KCNE4, KCNG4, KCNH2, KCNH3, KCNIP2, KCNK1, KCNK9, KCNS2, KCTD5, KDELR3, KDM3A, KDM4D, KDM5B, KDM8, KDSR, KHSRP, KIAA0513, KIF26B, KIF3C, KLF11, KLF15, KLF7,
KLHDC1, KLHDC4, KLHL18, KLHL29, LAMC1, LARP4, LARS2, LBH, LCLAT1, LGR6, LHFPL6, LIFR, LIMA1, LMOD1, LMOD3, LOC100652824, LPAR3, LPP, LRFN3, LRP12, LRP3, LRRC61, LRRFIP1, LSM4, LSM5,
LTBP1, LTN1, LYAR, LYSMD4, MAGI1, MAGI3, MAP10, MAP1LC3B, MAP4K1, MAPKAPK2, MAPKAPK5, MARCKSL1, MARVELD1, MAST4, MATCAP1, MB21D2, MDC1, MDM4, MEAK7, MED13L, MED23, MED28, MED4, MEF2A, MEMO1,
METTL8, METTL9, MGAT4A, MGAT5, MIGA1, MITD1, MKI67, MPHOSPH6, MPZL1, MRFAP1, MRPL1, MRPL11, MRPL28, MRPL34, MRPL39, MRPS16, MRPS25, MSRB3, MTERF4, MTHFD2L, MTIF3, MTMR10, MTSS1, MTUS2, MXD4,
MXI1, MYH7, MYOG, NAP1L4, NAV1, NCKAP1, NCOA3, NCSTN, NDNF, NDUFA12, NDUFAF1, NDUFAF4, NEDD4L, NFASC, NFAT5, NFIB, NFIL3, NINJ2, NIP7, NKX2-5, NOBOX, NOCT, NOS3, NPAS4, NQO1,
NRAP, NRBF2, NRDC, NRP1, NRP2, NSL1, NSMCE2, NSUN4, NT5C1B, NT5C2, NTN1, NTN4, NTPCR, NUCKS1, NUCLEOLIN, NUF2, NUFIP1, NUP85, OCIAD2, ODF1, OLFML2B, OPA1, OPN3, ORMDL1, ORMDL3,
OSBPL7, OSGIN1, P3H2, PACSIN1, PAFAH2, PALLD, PALM2AKAP2, PAM, PAN2, PARD3, PBX1, PCDH7, PCGF5, PCNX2, PCOLCE, PDCL3, PDE5A, PDK4, PDLIM1, PDLIM5, PDP2, PEMT, PER2, PEX1, PEX3,
PFAS, PGAP3, PGBD5, PGLS, PGRMC2, PHAF1, PHLDB1, PHLDB2, PIAS3, PIGC, PIGG, PIGL, PIK3CG, PIKFYVE, PKIA, PKP2, PLAU, PLEK2, PLEKHA6, PLEKHF1, PLEKHM3, PLPP3, POGZ, POLN, POLR2J,
POLR2M, POLR3E, POMP, PPOX, PPP1CB, PPP1R11, PPP1R12B, PPP1R13L, PPP1R14B, PPP1R15B, PPP1R2, PPP2R5A, PPP3CB, PRIM2, PRKAG2, PRKAG3, PRR14, PRR14L, PRRX1, PRSS23, PSMA6, PSMB3, PSMC2, PSMD1, PSMD4,
PSMD5, PSMF1, PSMG3, PTBP2, PTGES2, PTK2, PTK7, PTN, PTP4A2, PTPN12, PTPN21, PTPRQ, PTRH2, PUM2, PVR, QKI, RAB10, RAB11FIP3, RAB2A, RAB31, RAB33B, RAB3GAP1, RAB4A, RAB7A, RABEP2,
RABGAP1L, RAD54L2, RAG2, RAI1, RASGEF1B, RASGRP3, RASL11A, RASL11B, RBBP5, RBBP8, RBFOX1, RBL1, RBM20, RBM24, RBM34, RBMS3, RBPMS, RC3H1, RCAN2, RD3, REXO4, RFC4, RFX5, RFX7, RGMA,
RHBDD1, RHEB, RHOB, RHOU, RHPN2, RINL, RIOK2, RNASE4, RNF4, RNF44, RNF5, ROR1, RPE, RPL10A, RPL13, RPL29, RPL7L1, RPS17, RPS6KA2, RRAS2, RSF1, RSL1D1, RTRAF, RUMY1, RUVBL1,
RXFP1, RYR2, S1PR1, SCD5, SCRG1, SCYL3, SEC22B, SEC24C, SEM1, SEMA4B, SETD6, SETX, SF3B6, SFI1, SGF29, SGMS1, SGO1, SH3GL1, SHB, SHISA4, SHISA6, SHROOM3, SIPA1L2, SIRT3, SLAIN2,
SLBP, SLC12A7, SLC16A1, SLC16A12, SLC16A3, SLC18A1, SLC1A3, SLC22A1, SLC25A16, SLC26A4, SLC33A1, SLC35F3, SLC35F5, SLC39A3, SLC39A7, SLC44A1, SLC48A1, SLC4A1AP, SLC6A6, SLC7A1, SLC7A2, SLC7A7, SLC8A1, SLX1B, SMARCA4,
SMARCD3, SMC3, SMC6, SMG9, SMIM12, SNCAIP, SNRNP27, SNRPD3, SNRPE, SNTB2, SNTG2, SNX10, SNX17, SOCS1, SORBS2, SORCS2, SOX6, SPATA33, SPHKAP, SPINK4, SPIRE2, SPR, SPTBN1, SPTY2D1, SRGAP2,
SRPK2, SRRT, ST3GAL2, STC1, STEAP1, STIM1, STIM2, STMN2, STXBP6, SUPT3H, SWAP70, SYPL1, TACC1, TACC3, TANGO6, TAS2R1, TBC1D14, TBL1XR1, TBXAS1, TCAM1P, TCF25, TEX44, TFB2M, TFEB, TGFB2,
TIMM29, TK2, TMED1, TMED5, TMEM101, TMEM106C, TMEM107, TMEM11, TMEM128, TMEM145, TMEM163, TMEM177, TMEM18, TMEM183A, TMEM232, TMEM39B, TMEM41B, TMEM43, TMEM44, TMEM59, TNNT2, TNRC18, TOGARAM2, TOMM40, TONSL,
TOP3A, TOR3A, TP53, TP53BP2, TP53RK, TPRA1, TRA2A, TRAM2, TRAP1, TRAPPC2L, TRIB2, TRIM41, TRIM55, TRIM67, TRIQK, TRMT44, TSC1, TSGA13, TTC29, TTC9C, TTN, TUT1, TXNDC11, TYRP1, U2SURP,
UBAP1, UBE2F, UFC1, UGDH, ULK2, UNC45B, UNC50, UNC5D, URGCP, USP10, USP2, USP30, USP47, UTP3, VAPA, VASN, VCL, VDAC3, VPS51, VPS52, VPS9D1, VWA8, WBP1L, WBP4, WDR75,
WDR77, WEE1, WFDC1, WRAP53, WSB2, WWP1, WWP2, XIRP1, XPR1, XRCC4, YIPF2, YWHAH, ZBTB32, ZC3H11A, ZC3HAV1L, ZC3HC1, ZCCHC14, ZCCHC2, ZDHHC6, ZEB2, ZFAND2A, ZFAND3, ZFP36, ZFP90, ZFPM1,
ZMIZ1, ZNF143, ZNF213, ZNF287, ZNF398, ZNF503, ZNF536, ZNF592, ZNF608, ZNF646, ZNF687, ZNF76, ZRANB3, ZZZ3
